Cell type: nerve, large intestine
Species: Homo sapiens
Database: Human Reference Atlas ASCT+B tables
Located in: muscularis mucosa; submucosa; submucosal plexus of Meissner; intermediate layer; submucosal plexus of Henle; circular muscle layer; myenteric plexus of Auerbach; longitudinal muscle layer; subserosa; adventitia
Organ: large intestine
References: PMID:2621148 PMCID:PMC1256735; PMID:24997029; https://doi.org/10.1007/978-1-4939-0897-4_3

Gene markers (5):
SOX10, S100, CD274, NCAM1, UCHL1

Protein markers (5):
- CD274 (CD274 molecule)
- NCAM1 (neural cell adhesion molecule 1)
- S100
- SOX10 (SRY-box transcription factor 10)
- UCHL1 (ubiquitin C-terminal hydrolase L1)
